# absent interparietal bone

Organism: Mus musculus (genes given as human orthologs)
Source: Harmonizome dataset MPO Gene-Phenotype Associations
Set type: phenotype
Association: gene-phenotype associations from phenotyping studies of knockout mice
Measurement: association by various assays depending on phenotype

absence of the bone of the cranium that lies above and anterior to the occipital bone in some mammals (Mammalian Phenotype Ontology, MP_0004383)

Genes (9):
- SCUBE1 (signal peptide, CUB domain and EGF like domain containing 1)
- TCOF1 (treacle ribosome biogenesis factor 1)
- GTF2IRD1 (GTF2I repeat domain containing 1)
- HHAT (hedgehog acyltransferase)
- SKI (SKI proto-oncogene)
- ALX1 (ALX homeobox 1)
- TFAP2A (transcription factor AP-2 alpha)
- HECTD1 (HECT domain E3 ubiquitin protein ligase 1)
- APAF1 (apoptotic peptidase activating factor 1)

Link: http://www.informatics.jax.org/searches/Phat.cgi?id=MP:0004383
